Organism: Homo sapiens
Source: Harmonizome dataset GeneSigDB Published Gene Signatures
Set type: PubMedID
Association: gene-PubMedID associations by PubMedID of publication reporting gene signature
Measurement: association by data aggregation

Genes (27):
- GSTA2 (glutathione S-transferase alpha 2)
- KIF5C (kinesin family member 5C)
- ARNT2 (aryl hydrocarbon receptor nuclear translocator 2)
- NES (nestin)
- PTPRS (protein tyrosine phosphatase receptor type S)
- CD9 (CD9 molecule)
- SPINT2 (serine peptidase inhibitor, Kunitz type 2)
- PLG (plasminogen)
- NLRP2 (NLR family pyrin domain containing 2)
- GJB1 (gap junction protein beta 1)
- MAP1B (microtubule associated protein 1B)
- SLAIN1 (SLAIN family member 1)
- NPTX2 (neuronal pentraxin 2)
- RBM47 (RNA binding motif protein 47)
- SDC4 (syndecan 4)
- PRSS8 (serine protease 8)
- ATP1A3 (ATPase Na+/K+ transporting subunit alpha 3)
- RUFY3 (RUN and FYVE domain containing 3)
- MAP6 (microtubule associated protein 6)
- NAP1L3 (nucleosome assembly protein 1 like 3)
- CLDN4 (claudin 4)
- SCARA5 (scavenger receptor class A member 5)
- KRT8 (keratin 8)
- GATA4 (GATA binding protein 4)
- DNAJB1 (DnaJ heat shock protein family (Hsp40) member B1)
- KDM5D (lysine demethylase 5D)
- UCHL1 (ubiquitin C-terminal hydrolase L1)

Gene set: 15073113-Table4
Study: PMID:15073113
Link: http://genesigdb.org/genesigdb/signaturedetail.jsp?signatureId=15073113-Table4
